# small intestine submucosa

Organism: Mus musculus
Source: Alliance of Genome Resources curated wild-type expression
Aspect: anatomical structure

Genes expressed here (3):
- H1f10 (H1.10 linker histone): (TS28, immunohistochemistry) PMID:28766996
- Pdgfra (platelet derived growth factor receptor, alpha polypeptide): (TS28, knock-in reporter) PMID:23499552
- Scara5 (scavenger receptor class A, member 5): (TS28, immunohistochemistry) PMID:23499552

Identifier: EMAPA:37564
Parent terms: part of small intestine wall
